# PMC7455496-aaz7809 Table S2.xlsx-down Genes Upon coculture-TCR8 CD4 TCR CD8 TCR8 CD8

Organism: Homo sapiens
Source: Enrichr library Rummagene signatures
Set type: gene sets mined from supplementary tables of open-access papers
Resource: https://rummagene.com/

Labelled down (374):
CENPM, RPL3, SPN, SRSF7, DGKZ, HEG1, SRSF3, MAZ, RBX1, RAD9A, EIF1AX, MT-ATP6, TFDP1, GSTP1, DUSP6, HMGA1, H4C9, PTGER2, MT-ND1, ADD3, LTB, FADS1, NUP210, RPSA2, TGFBR1,
SELL, CDK6, STMN1, HNRNPAB, RPL39L, SOCS2, SPC25, KHDRBS1, KLF2, HMGB2, DCTPP1, NUCKS1, RPL5, FADS2, RPS16, CCND2, SFPQ, H2AZ1, RPS23, DHFR2, TUBB, CBFB, H4C8, PPP1R35, RPSA,
CBX5, TNFRSF18, RPL18, ARF6, JUND, PABPC4, PCNA, RBMX, PTPN7, KIAA0040, TRABD, LRRFIP1, CHTOP, MAPKAPK3, LBR, GINS2, CD55, KIF21B, ATP5MC1, RPL6, RNPEPL1, MT-CO2, PTPN6, WDR54, PTPN18,
NHP2, TRADD, NACA, NUSAP1, MT-CO1, RPL7A, RPL7, RPL9, ZNF22, ARL5A, CDT1, H4C6, TRIM28, UBE2S, VASP, TNFRSF1B, RPL8, ALDOA, LFNG, EGLN2, BTF3, RIPOR2, EBNA1BP2, CCR2, SLC25A3,
NAP1L1, BCL2, TCEA2, PRKX, PRDX2, RPS8, WDR82, LCP1, NPDC1, TPT1P8, TEX264, PPA1, H4C3, GNAS, RPS20, SCD, RPS6KA5, RRAS2, FBL, RPS17, RAD23A, CISD3, PSMB9, TUBA4A, METTL5,
SPTBN1, CKS2, TUBA1C, PSMB8, SOS1, MT-CYB, GNAI2, H4C15, EBP, RRM2, CDKN3, RGS19, BANF1, PCBP2, CCND3, H2AZ2, PHF14, MLLT6, SNRPGP15, TMEM106C, PDCD5, RPS7, ARHGAP30, H4C14, RANBP1,
SRSF2, RAN, ANXA2, GRK6, CENPW, CAB39, CORO1B, ASPM, ZNF593, MT-ND5, TK1, TLE5, GNB2, EIF3A, PLP2, HYCC1, YBX3, TOP2A, SSBP4, S1PR4, PGK1, CDC42SE1, MIDN, EIF3L, RSL1D1,
MOB3A, RPL23A, TPI1, ITGB1BP1, USP1, H3-5, CDKN2D, FUS, EEF1B2, CYFIP2, AURKB, IMPDH2, SIT1, NOP56, LARP1, RPS3A, IMP3, MOSPD3, RPS11, LGALS3, PDGFRB, FLT3LG, NT5C, MAP2K2, NCR3,
H4C16, PXN, MT-ND2, ANXA2P2, GPI, YWHAE, RPS24, PPP1R9B, RNASEH2B, PKM, THOC6, PIK3CD, MRPS18C, NUCLEOLIN, HNRNPA1L2, EEF1A1P5, EIF1AY, HMGB3, PLAC8, PABPC1, RPL31, ABHD17A, SRSF1, SNRPG, H4C4,
EMP3, FEN1, PHB1, H3-3A, IGFBP2, UBALD2, MRPL18, OSM, MZT2B, FDPS, LIF, HAPLN3, SETSIP, ATAD2, TRIM56, RPS3, RNF157, DARS1, MXD3, UBQLN2, H4C13, S100A4, SMC1A, NOSIP, PTMA,
SYNE3, ANP32B, RPS2, TUBA1B, TPM4, RPS6, MRPL14, LTA, PABPC3, YBX1, RPL10A, TUBB4B, POLR2J2, TLNRD1, TFDP3, CDKN2A, CISH, DYNLL1, SLFN5, MRPL51, UBE2C, LPAR6, CENPA, MT-ND4, SET,
LDLR, H4C1, CDC25B, CALHM6, H4C12, CENPF, RASSF1, DHFR, UXT, PRDX4, CDKN2B, RAB29, HNRNPF, LST1, MAT2A, TINF2, CDCA7, POLR2J3, H2AX, YWHAH, TBC1D10C, DUT, CARHSP1, SEC31B, MKI67,
SMC4, ORAI1, DEK, SNRNP25, CCT2, H4C2, SAMHD1, TPT1, GAPDH, NSD3, SLC39A8, RBIS, GTSE1, CALHM2, DOK2, CKS1B, POLR2J, CDK1, MZT2A, GLRX, BIN2, DOCK8, FLNA, PIM1, C1QBP,
MT-ND6, ENO1, NDUFB9, TNF, TMPO, H4C11, CTSH, SNRPB, EIF4B, MACROH2A1, MIF, SOCS1, CBR1, GLUL, TSPAN32, TNFSF14, H4C5, EEF1A1, MYO1G, PRKY, TRAF3IP3, HNRNPA1, VSIR, LDHA, HSBP1,
S100A10, IER2, ZBTB7A, FAM162A, TRAT1, SLC25A5, ALDOC, HNRNPA1L3, NOP16, SAC3D1, HELLS, TSPO, SLC1A5, HEMK1, BIRC5, VIM, SP4, MT-ND3, PCLAF, MT-CO3, GFUS, TYMS, MDFIC, SYTL1

Study: PMC7455496
